Organism: Rattus norvegicus
Source: Gene Ontology annotations
Aspect: molecular function
Evidence codes: IDA direct assay

Genes annotated directly (1):
- Slc20a1 (solute carrier family 20 member 1): enables, IDA PMID:9528951

GO term: high-affinity phosphate:sodium symporter activity
Enables the transfer of a solute or solutes from one side of a membrane to the other according to the reaction:phosphate(out) + Na+(out) = phosphate(in) + Na+(in). In high-affinity transport the transporter is able to bind the solute even if it is only present at very low concentrations.
Identifier: GO:0005316
Synonyms: high affinity inorganic phosphate:sodium symporter activity; high-affinity inorganic phosphate:sodium symporter activity
Parent terms: is a sodium:phosphate symporter activity
